Gene set: PMC2737000__F5
Species: Homo sapiens
Database: Harmonizome dataset PFOCR Pathway Figure Associations 2023
Description: Arachidonic acid metabolism pathway (Pathway Figure Optical Character Recognition, )
Study: PMC2737000
Link: https://pfocr.wikipathways.org/figures/PMC2737000__F5.html
Set type: pathway

Genes (13):
- ALOX5 (arachidonate 5-lipoxygenase)
- CCNB1 (cyclin B1)
- CEBPD (CCAAT enhancer binding protein delta)
- CROT (carnitine O-octanoyltransferase)
- DVL1 (dishevelled segment polarity protein 1)
- GSK3B (glycogen synthase kinase 3 beta)
- NCOA2 (nuclear receptor coactivator 2)
- PLA2G12A (phospholipase A2 group XIIA)
- PLA2G4A (phospholipase A2 group IVA)
- PLA2G5 (phospholipase A2 group V)
- PPARD (peroxisome proliferator activated receptor delta)
- PTGS1 (prostaglandin-endoperoxide synthase 1)
- PTGS2 (prostaglandin-endoperoxide synthase 2)
